Disease: Cornelia de Lange syndrome 5
Species: Danio rerio
Database: Alliance of Genome Resources disease annotations
Description: A Cornelia de Lange syndrome that has material basis in by mutation in the HDAC8 gene on chromosome Xq13.
Identifier: DOID:0080509
Synonyms: CDLS5; HDAC8-RELATED CONDITION
Parent terms: is a X-linked dominant disease; is a Cornelia de Lange syndrome
Evidence codes: IEA electronic annotation

Associated genes (1):
- hdac8 (histone deacetylase 8): implicated via orthology, IEA based on HDAC8 (Hsa), Hdac8 (Mmu)
